GO term: nucleotide transport
Species: Mus musculus
Database: Gene Ontology annotations
Description: The directed movement of a nucleotide, any compound consisting of a nucleoside that is esterified with (ortho)phosphate, into, out of or within a cell.
Identifier: GO:0006862
Parent terms: is a organophosphate ester transport; is a nucleobase-containing compound transport
Child terms with annotated genes: pyrimidine nucleotide transport (2); purine nucleotide transport (38); FAD transport (2); cyclic nucleotide transport (10); nucleotide transmembrane transport (26)
Aspect: biological process
Evidence codes: IEA electronic annotation; ISO sequence orthology; ISS sequence or structural similarity

Genes annotated directly (4):
- Epg5 (ectopic P-granules 5 autophagy tethering factor): involved in, ISS; IEA; ISO
- Slc25a32 (solute carrier family 25, member 32): involved in, IEA
- Slc25a33 (solute carrier family 25, member 33): involved in, IEA
- Slc25a36 (solute carrier family 25, member 36): involved in, IEA

Further genes annotated to more specific terms (39):
Panx1, Calhm6, Slc46a2, Slc25a51, Slc25a31, Slc35b1, Abcc1, P2rx7, Lrrc8a, Slc25a54, Slc25a4, Slc35b2, Slc25a47, Lrrc8b, Cd47, Slc25a25, Abcc5, Adcy10, Slc25a23, Slc19a1, Slc17a9, Slc25a5, Slc25a24, Slc25a41, Ank,
Slc35b3, Calhm3, Calhm1, Slc25a42, Gja1, Abcc4, Gjb1, Slc25a17, Abcc6, Lrrc8e, Slc25a53, Shoc2, Calhm2, Lrrc8c
